# short vestibular hair cell stereocilia

Organism: Mus musculus
Source: Mouse Genome Informatics, Mammalian Phenotype annotations of single-gene genotypes

reduced length of the nonmotile, actin-filled specialized microvilli (stereocilia) which are normally arrayed on vestibular hair cells in a staircase-like pattern

Genes whose perturbation gives this phenotype (1):
- Whrn (whirlin): Whrn<wi>/Whrn<wi> PMID:27117407; Whrn<tm1b(EUCOMM)Wtsi>/Whrn<tm1b(EUCOMM)Wtsi> PMID:27117407

Identifier: MP:0004520
Parent terms: is a abnormal vestibular hair cell stereociliary bundle morphology
